Organism: Sus scrofa
Source: Gene Ontology annotations
Aspect: biological process
Evidence codes: IBA biological aspect of ancestor; IEA electronic annotation

Genes annotated directly (6):
- AVEN (apoptosis and caspase activation inhibitor): involved in, IBA
- GPR132 (G protein-coupled receptor 132): involved in, IBA; IEA
- PDIK1L (PDLIM1 interacting kinase 1 like): involved in, IBA
- PKMYT1 (protein kinase, membrane associated tyrosine/threonine 1): involved in, IBA; IEA
- STK35 (serine/threonine kinase 35): involved in, IBA
- WEE1 (WEE1 G2 checkpoint kinase): involved in, IBA; IEA

Genes annotated directly: involved in, IEA (4):
GTPBP4, HEXIM2, MIIP, RAD21

Further genes annotated to more specific terms (43):
- VPS4A (vacuolar protein sorting 4 homolog A)
- DONSON (DNA replication fork stabilization factor DONSON)
- CHEK1 (checkpoint kinase 1)
- RINT1 (RAD50 interactor 1)
- CHFR (checkpoint with forkhead and ring finger domains)
- MRE11 (MRE11 homolog, double strand break repair nuclease)
- ZFYVE19 (zinc finger FYVE-type containing 19)
- MBTPS1 (membrane bound transcription factor peptidase, site 1)
- DTL (denticleless E3 ubiquitin protein ligase homolog)
- NBN (nibrin)
- PABIR1 (PP2A Aalpha (PPP2R1A) and B55A (PPP2R2A) interacting phosphatase regulator 1)
- MRNIP (MRN complex interacting protein)
- BRSK1 (BR serine/threonine kinase 1)
- ZNF830 (zinc finger protein 830)
- ABRAXAS1 (abraxas 1, BRCA1 A complex subunit)
- NABP2 (nucleic acid binding protein 2)
- UIMC1 (ubiquitin interaction motif containing 1)
- BABAM1 (BRISC and BRCA1 A complex member 1)
- BLM (BLM RecQ like helicase)
- ATM (ATM serine/threonine kinase)
- TOPBP1 (DNA topoisomerase II binding protein 1)
- CDKN1A (cyclin dependent kinase inhibitor 1A)
- HUS1 (HUS1 checkpoint clamp component)
- ETAA1 (ETAA1 activator of ATR kinase)
- ATR (ATR serine/threonine kinase)
- TAOK3 (TAO kinase 3)
- NOP53 (NOP53 ribosome biogenesis factor)
- IER3 (immediate early response 3)
- NAE1 (NEDD8 activating enzyme E1 subunit 1)
- FOXN3 (forkhead box N3)
- BRCA1 (BRCA1 DNA repair associated)
- BRCC3 (BRCA1/BRCA2-containing complex subunit 3)
- TAOK2 (TAO kinase 2)
- NABP1 (nucleic acid binding protein 1)
- AURKB (aurora kinase B)
- FZR1 (fizzy and cell division cycle 20 related 1)
- CLSPN (claspin)
- PLK1 (polo like kinase 1)
- INTS3 (integrator complex subunit 3)
- TICRR (TOPBP1 interacting checkpoint and replication regulator)
- BABAM2 (BRISC and BRCA1 A complex member 2)
- TAOK1 (TAO kinase 1)
- TRIM39 (tripartite motif containing 39)

GO term: negative regulation of G2/M transition of mitotic cell cycle
Any signaling pathway that decreases or inhibits the activity of a cell cycle cyclin-dependent protein kinase to modulate the switch from G2 phase to M phase of the mitotic cell cycle.
Identifier: GO:0010972
Synonyms: negative regulation of mitotic entry
Parent terms: is a regulation of G2/M transition of mitotic cell cycle; is a negative regulation of mitotic cell cycle phase transition; is a negative regulation of cell cycle G2/M phase transition
Regulates: negatively regulates G2/M transition of mitotic cell cycle
Child terms with annotated genes: mitotic G2/M transition checkpoint (40); mitotic cytokinesis checkpoint signaling (3)
